Organism: Homo sapiens
Source: Harmonizome dataset HPO Gene-Disease Associations
Set type: phenotype
Association: gene-phenotype associations by mapping disease genes to disease phenotypes
Measurement: association by data aggregation

Genes (8):
EYA1, GRHL3, IRF6, KDM6A, KMT2D, OFD1, SIX1, TFAP2A

Gene set: lip pit
A depression located on a lip. (Human Phenotype Ontology, HP_0100267)
Link: http://compbio.charite.de/hpoweb/showterm?id=HP:0100267
